common variable immunodeficiency 2
Rattus norvegicus, Rat Genome Database disease ontology annotations

A common variable immunodeficiency that has material basis in heterozygous, homozygous, or compound heterozygous mutation in the TNFRSF13B gene, which encodes the transmembrane activator and CAML interactor (TACI), on chromosome 17p11.2.

Identifier: DOID:0081145
Synonyms: antibody deficiency due to TACI defect; CVID2; HYPOGAMMAGLOBULINEMIA DUE TO TACI DEFICIENCY
Parent terms: is a autosomal dominant disease; is a autosomal recessive disease; is a common variable immunodeficiency
Evidence codes: ISO sequence orthology

Genes annotated directly (2):
- Cr2 (complement C3d receptor 2): ISO from ClinVar PMID:25741868
- Tnfrsf13b (TNF receptor superfamily member 13B): ISO from OMIM; ISO from ClinVar PMID:1600708
